TG(18:3(6Z,9Z,12Z)/20:3n6/22:5(7Z,10Z,13Z,16Z,19Z))
Homo sapiens, Harmonizome dataset HMDB Metabolites of Enzymes

Link: http://www.hmdb.ca/metabolites/HMDB53108
Set type: metabolite
Association: protein-metabolite associations by manual literature curation
Measurement: association by literature curation

Genes (34):
APOA1, APOA4, APOA5, APOB, APOC3, APOE, CD36, CEL, CES1, CETP, CPT1A, CPT1B, CPT2, DGAT1, DGAT2, LIPA, LIPC, LIPE, LIPF, LIPG, LPL, MGLL, MOGAT1, MOGAT2, MOGAT3,
MTTP, P4HB, PLB1, PNLIP, PNLIPRP1, PNLIPRP2, PNPLA3, PNPLA4, SLC27A1
